Organism: Mus musculus
Source: Enrichr library MGI Mammalian Phenotype Level 4 2024
Set type: genes associated with a phenotype
Resource: http://www.informatics.jax.org/

Genes (9):
Dscam, Slc12a6, Aspa, Wnt1, Slc32a1, Glra1, Glrb, Clcn1, Slc6a5

Gene list: Muscle Hypertonia MP:0004143
